Organism: Homo sapiens
Source: miEAA, NPInter mature

microRNAs (39):
hsa-miR-877-3p, hsa-miR-1276, hsa-miR-532-3p, hsa-miR-668-3p, hsa-miR-378e, hsa-miR-665, hsa-miR-548b-3p, hsa-miR-143-3p, hsa-miR-524-3p, hsa-miR-320c, hsa-miR-378h, hsa-miR-490-3p, hsa-miR-652-3p, hsa-miR-7153-5p, hsa-miR-378f, hsa-miR-493-5p, hsa-miR-520d-3p, hsa-miR-378b, hsa-miR-378d, hsa-miR-146b-5p, hsa-miR-513a-3p, hsa-miR-3118, hsa-miR-328-3p, hsa-miR-146a-3p, hsa-miR-378c,
hsa-miR-135b-5p, hsa-miR-539-3p, hsa-miR-422a, hsa-miR-670-3p, hsa-miR-6088, hsa-miR-485-3p, hsa-miR-4770, hsa-miR-134-5p, hsa-miR-378i, hsa-miR-1225-3p, hsa-miR-320b, hsa-miR-378a-5p, hsa-miR-4323, hsa-miR-548k

microRNA set: MRPL51
